# mesenchymal cell differentiation

Organism: Bos taurus
Source: Gene Ontology annotations
Aspect: biological process
Evidence codes: IEA electronic annotation; ISS sequence or structural similarity

The process in which a relatively unspecialized cell acquires specialized features of a mesenchymal cell. A mesenchymal cell is a loosely associated cell that is part of the connective tissue in an organism. Mesenchymal cells give rise to more mature connective tissue cell types.

Genes annotated directly (4):
- BMP7 (bone morphogenetic protein 7): involved in, IEA
- HMGA2 (high mobility group AT-hook 2): involved in, ISS
- TGFBR1 (transforming growth factor beta receptor 1): involved in, ISS
- ZFP64 (ZFP64 zinc finger protein): involved in, IEA

Further genes annotated to more specific terms (63):
TCOF1 HAS2 DLG5 SNAI2 EDN1 PHACTR4 DDX5 LRP6 TASOR SACK1D EDNRA ACVR1 NOTCH1 FRZB NRP1 LOXL3 RANBP3L WNT5A MEF2C NOTCH4 NCAM1 KBTBD8 JAG1 TCF21 TGFB1
SOX10 ENG SIX2 TBX20 PEF1 CDH2 EFNA1 HEYL SP6 CUL7 FOXC1 TRIM28 CHRD NRP2 ROCK1 DDX17 HTR2B HAND2 AMELX FN1 NOLC1 SNAI1 SEMA3C SEMA3A WNT4
OTUD5 KLHL12 PHOX2B HIF1A TGFB2 OSR1 SIX1 SOX8 LOXL2 NOG AKNA TGFBR3 GSK3B

Identifier: GO:0048762
Parent terms: is a cell differentiation; part of mesenchyme development
Child terms with annotated genes: epithelial to mesenchymal transition (41); mesenchymal cell fate commitment (1); mesenchymal cell development (4); neural crest cell differentiation (27); mesenchymal cell differentiation involved in kidney development (3); cardiac endothelial to mesenchymal transition (1); mesenchymal cell differentiation involved in bone development (1)
